developmental and epileptic encephalopathy, 55
Homo sapiens, GenCC gene-disease validity submissions

Identifier: MONDO:0033364

Genes (1):
- PIGP (phosphatidylinositol glycan anchor biosynthesis class P): moderate (autosomal recessive, Ambry Genetics); moderate (autosomal recessive, ClinGen) PMID:10944123 PMID:28334793; strong (autosomal recessive, Labcorp Genetics (formerly Invitae)) PMID:28334793 PMID:31139695; strong (autosomal recessive, PanelApp Australia) PMID:28334793 PMID:31139695
